MBD4 (methyl-CpG binding domain 4, DNA glycosylase) (part 5 of 5)
Homo sapiens, TFLink, small- and large-scale evidence

Targets, continued:
ZNF248, SULT6B1, TBX2, FPGS, CC2D2A, SPATA7, FAM222A, CLDN24, KCND1, SPAG16, MX1, SPDYC, FHIT, VWDE, ABCA5, DCAF16, ZFHX4, ZNF526, NUP93, TTI2, PPP2R2C, TRGV8, MRGPRX2, PIP4P1, SLC25A20,
UFSP1, CPLX3, PLIN4, ATP6V1B2, ANKS6, EPDR1, KIAA1143, NAP1L5, NTNG2, TMEM200A, UBA1, TACO1, ABI1, FICD, TMEM59L, CCDC138, ELP4, SLC39A7, KCNH7, TMEM184C, POC1B, LEPR, RAP1GAP, FAM20C, TGM6,
ACTB, DYSF, TRAF6, ARF3, IL12B, ARHGAP28, RASL11B, SLC25A1, APOBEC3B, STRADA, BOP1, METTL9, HSD11B1L, ZNF346, KNL1, VPS25, SLC5A3, SNX31, PDCD11, PDCD6IP, EIF4H, SLC44A2, SPTAN1, ARHGEF26, IRF2BPL,
SLC25A3, BPIFB1, EXOSC6, ZNF784, ITGA2B, RPS6KA4, PXYLP1, LEPROT, PTPN12, DMRT2, TPO, DUSP3, PSMA5, ZC3HC1, SMARCA4, NUDT12, TUFM, CCDC93, PDE8A, RHOQ, TADA2B, ZGRF1, NECTIN1, TOX2, ZKSCAN7,
ANKRD49, CXCL10, GPR176, ZNF487, RRAGA, NTHL1, ENTREP2, TRAPPC2, CABIN1, DBNL, MAST3, BRWD1, CYP2U1, HSPBP1, GTF2E2, STK25, MAD1L1, DMD, ZNF706, SEL1L, PRDX5, OGFOD3, AK8, MT-ND1, ICA1L,
THOC3, UFL1, PCIF1, TSNAX-DISC1, SENP3-EIF4A1, ABITRAM, LUZP2, CLTB, CDC7, ODAD2, SLC30A8, SHKBP1, MAN1B1, TLR3, GRAMD1B, MYL9, SLC25A47, SOX15, ZEB2, SERPINF1, ASB8, SLC6A19, IFI35, C13orf42, HNRNPDL,
SHROOM3, ZBTB42, LGALS12, ANP32B, IGHV4-34, GOLGA1, PSMA2, ABCB4, ARHGEF9, PDE6B, SPINT1, ENPP2, VPS36, ZNF397, INO80E, WDR93, MILR1, PLEKHO2, SUCLG1, PPP2R3C, IGLV2-11, WSB1, ARMC3, GPR17, KIRREL1,
SLAMF7, PNKP, FA2H, GRAMD1A, DENR, RPL5, NDUFV1, ESRRG, FAT2, SLC29A2, TIMM10B, CCL1, TNS4, TRNP1, NOXO1, CEP192, PLK5, EIF1, FXR1, C1S, TFF1, ZNF180, PCDHGC5, GNA15, TRBV20OR9-2,
INPP5E, CYP19A1, C6orf52, TMEM232, HOXA5, CYP1A1, GOLGA8A, POLR1C, NHP2, ZNF395, LRRC45, RNGTT, RDH10, TTC14, CIAO2B, ECHS1, ITCH, ARL4A, TULP4, GET3, SLC25A44, AKIRIN2, EIF2S3, RNF139, KCTD5,
GIGYF1, TMEM184B, SMIM14, NFATC2, SERP1, FOXO6, PREPL, DUSP12, ACTR3, LARP1B, CLCN6, TRBJ1-6, E2F5, PLD2, DIRAS1, TCEAL2, GHRL, HOXA10, AIDA, STX2, FOXA1, FOXL2, MTPN, CALML5, CMA1,
ALG2, RECQL4, PHACTR1, H1-10, PGS1, LONP2, SGK2, GXYLT1, TMEM256-PLSCR3, MT2A, TMIE, ANTKMT, PGRMC1, GPRIN3, P4HTM, NUMB, CMBL, ZC3H12D, HMSD, SATB2, CFAP70, SEC11C, CAMTA1, GPS2, RUFY2,
PFDN6, ANKRD65, FRA10AC1, MYBPC1, SLC29A1, IK, SHC1, GATA6, PTPN11, TSPAN7, MIF, CELF1, MMP24, IQCH, ZNF766, HMGCR, ADGRL2, FBXL2, XIRP2, DNAAF3, INTS6L, LRR1, SRR, KRTAP12-3, NXT2,
P2RX1, KLHL7, SLC12A6, C14orf93, CLASP2, LIG4, ITPR3, BHLHA9, PKDCC, GINM1, PHKA1, IGSF9B, MYT1L, ITPR1, DSG2, ZNF430, SNX11, LYVE1, CNPY2, TANK, CGREF1, SMS, SDC2, LAPTM5, CHMP1B,
ACSM2B, KAZALD1, GLT8D2, PPIE, COMMD3-BMI1, PPP1R13L, SH3PXD2A, PITPNM3, DMAC2L, TUBG2, LRFN5, CTXND1, ANAPC7, NABP2, C9orf152, TNFSF10, TMEM140, SLC25A11, RNLS, MSMB, WDR91, UQCC5, ZNF556, HMGB3, PRIMA1,
ZNF154, GAR1, SATB1, XDH, IL18R1, BAHD1, THEM4, CSKMT, GSAP, IL18BP, TEX10, SCAPER, PEX13, IFITM1, RAC1, CHML, CHTF18, CMTR1, CASR, SF3B4, RILPL1, CMTM4, GUCD1, RAB9A, SCNM1,
MRPS23, SRRD, SIT1, USP31, NFE2L1, SRSF12, GRHL3, TIMM21, RAI2, ADAMTSL3, SLC25A4, SLC25A17, SREBF2, IFITM2, WNT5A, TGFBRAP1, KIF17, TASOR, FASTKD5, TMEM91, SHISAL2B, IDH3B, TMEM95, NUP98, LRRC28,
RBAK, IL7, CKLF, RNF112, ENOX1, ZXDC, DCTN1, MAP3K21, FHL1, CEP135, ELOF1, NAPB, FAM53C, RNF130, CBX7, P2RX6, SF3B3, KAT8, SUSD4, LAMC1, KCNH3, MBD3, AHCTF1, REXO1, C1D,
ARMS2, CLDN3, IL17RD, RASD1, SPON2, APBB2, CLCNKA, KIF13A, OTUD3, ELMOD2, MRPL20, MICAL1, DEPDC4, AMBRA1, CIMIP2A, LMO2, ROPN1L, CATIP, UBAC2, CACNA2D3, IGFLR1, RRM1, RPLP1, NRG1, PIBF1,
MRPS18C, EPB41L5, BIRC3, EXOC7, DNAAF10, ACP3, TSPAN5, H2BC21, IFRD1, STMN1, PLA2G4E, GPS1, PPP4R4, FDX2, RGS12, TSLIG2, C3orf52, ZNF408, MKI67, KDM2B, ZNF81, DDX55, ADAM32, SLC66A3, TXN2,
DDX28, CEBPE, PRXL2C, CCDC117, NANS, TMIGD2, CYP26C1, STN1, XPO4, ZNF888, ZNF813, ITPR2, RNF24, UBE2R2, LCA5, GNG11, ARAP3, SH3TC1, RSPH1, RAB8B, ULK4, ARMC8, IRF2, FBXO34, C17orf67,
MAK16, DRC3, MAPKAPK2, SEMA5A, IDNK, DCTN2, AKAP13, MINAR1, PATL2, IRF5, RPS26, TTC28, APH1B, ANKRA2, GSC, ZBED3, TRIM16L, SIX6, GNG8, AGPAT1, SPAG17, NCKAP1, CHKB, INSL6, NOP10,
C9, IPPK, NEK10, DDX18, MTCH2, TXNDC12, DNAJB7, PRAG1, PI4KB, DLG2, ERBB2, XPOT, PTPRJ, BBS2, CAPN6, SLC2A2, CRB1, TNFRSF13C, TIMM44, EPHA3, PSEN1, CACNA1D, HUNK, TOP1, TSPAN2,
PRRT1B, PBX4, ATG16L2, PPP1R10, LTB4R2, AGAP1, CHMP1A, NOD2, TAS1R1, HOXC9, ACOT6, CASP4, GLO1, MTRNR2L12, CRCT1, TMEM9, SEC24A, MYH3, OSBP2, SIPA1L1, SEZ6L, BCL9, ARL6IP1, DENND2C, SLC25A14,
TAS2R4, PYCR2, BTAF1, TMEM191C, CRABP2, ZNF778, UNC45A, COL20A1, TERT, DCUN1D1, COMMD9, RHCG, IGLV3-1, EMB, IRAK2, SEM1, PHETA1, OSMR, FLNA, MRPS26, CTNNA3, ARHGAP35, ADAM18, ATG7, SAMSN1,
TCF24, LMF1, GFI1B, CLIP2, DDX25, TRGV3, TOMM34, CCNJ, TPT1, POLR2D, TRBJ2-7, SMPDL3A, TRBC1, IPCEF1, FBXO30, LMBR1, CBR1, USP32, PATL1, TYMP, IFNL4, SERPINH1, SGPP1, RERE, CYP51A1,
IL22RA2, ZBTB6, MAGEH1, ACSL5, IGHG3, MAPT, ZBTB37, SERPINB7, HSPBAP1, CDC37L1, KRABD1, ARMC7, ACO2, PSMA4, SLC17A9, TBC1D10B, C10orf105, GPATCH2, COX6B2, EMC8, USP1, RPL11, PNRC1, PNMA8A, DUSP11,
GARIN5A, GAB2, GSTM2, AHSA2P, RNF222, ZNF616, FOSL2, PLIN1, NCAPG, GDAP2, ECHDC2, NDUFAB1, CSRNP2, RPA2, TRGV5, YIPF3, ANKRD26, TRBJ2-4, USP27X, PABPC4L, SCN1A, CPEB1, STX8, GPD1L, ZNF699,
PDZD9, TNIP2, AFTPH, PRRG3, SYNE2, CSF1R, TEPSIN, MYLK2, LEMD1, ZNF324, DNAJB1, CLK1, PCDHAC1, MCM7, TEX48, USP41P, PKN1, EFL1, FGD1, SPANXN3, H2BC14, ENPP3, LEO1, FBXO33, DOK4,
PIP5K1B, RGL1, TMPRSS15, TBC1D25, MPPED2, TRMT11, UBE2E3, PLD3, DUSP22, PRSS50, PIP5K1C, ADORA2A, SLC34A1, OAF, TMEM242, LINGO2, FAM20B, SUN2, FKSG59, GEN1, NELFE, APLP2, WDCP, GJC3, PTPRK,
VPS52, FLYWCH2, SLC45A3, NAGPA, IFT56, CAPN13, OSBPL10, RACGAP1, AWAT2, TAF4, SPCS1, GREB1L, HDIP1, JAKMIP2, WDR33, TAPBP, MED8, GPAM, TTC24, CDHR3, ENPP5, NENF, SCG2, DNAJA4, CKS2,
FAP, IRF2BP2, MARS1, TNRC6C, NELFA, SPEN, GLOD4, TEX53, OR51V1, DDX24, AKNA, MAPKAPK3, LCAT, MAPK9, PHACTR2, FAM171A1, CLDN23, GIMD1, TTPA, SH3GLB1, TREX2, PCOLCE2, BLTP3A, VPS33B, MYO15B,
CUL5, METTL26, PKP4, MED12L, BIRC5, NUDT6, FRAT2, TMEM39A, NOX4, CLIP1, ERBIN, MDN1, RAB40C, CFAP45, ADAT3, DOK5, FUS, ZNF215, PRR29, ATP10D, BOD1, ARHGAP27, ATG13, RAET1E, CCNI,
CCDC59, PPCDC, IRAK1, HOXB6, PELO, SMG5, IL33, NLRP1, CHP2, SUPT3H, TTLL1, TRAJ44, TAB3, RTL9, MYMX, CTPS1, ZNF843, MINK1, PPP1R15B, MPP7, FASTKD4, CFAP141, TNFAIP3, YIPF1, GCSAM,
UTP14A, OXCT1, MRPL34, MED16, HOXB9, KRTAP2-2, ZNF577, THEMIS2, ZNF680, MARCHF8, QTRT1, FLOT1, RCC1L, SYNDIG1, ITGA5, CAMK4, SNRNP27, BMP6, FCRL1, ALDH1A1, CEACAM21, CEMP1, SLMAP, MOSPD3, CRLF2,
CSE1L, HCN1, PSMB9, CDC73, TPP2, CNRIP1, EME1, KCNA1, IP6K3, PLXDC2, PPP1R16B, RIMS4, POP7, CLIC2, KLHL12, FRMD4A, RPS6KB2, C1orf54, KIF4A, COX4I1, MLH3, MEFV, SACK1B, ZNF362, PRKD3,
CCL24, ERI2, NME6, PNPLA7, CCT8L2, PROSER3, DOCK7, GHDC, EDARADD, C8orf82, UBR7, RASAL2, KANK2, USP45, TICAM2, NDUFAF2, WLS, PSMB3, FBXO40, KBTBD7, TYRO3, DHCR7, SRP19, CDK19, ITGB7,
ZNF341, CUX2, AUP1, HOMER2, ACKR2, TEX19, INPP1, TLDC2, STAT5A, APOBEC3D, SDAD1, VGLL2, ADAM23, ALDOC, TNRC6A, REPS1, PCDHGB1, UBE2Q1, TMEM40, SC5D, SHMT1, PRSS55, GPRC5A, S1PR2, OR1L4,
CSPG5, DNASE1L3, POMC, ADAMTS1, LIX1L, GON4L, FAM193A, RUBCNL, CAB39, LYPLAL1, CTSA, MBIP, ACSF3, SFI1, NHSL1, MPZL1, ZFP64, SCCPDH, PNPLA4, ALK, LRPPRC, ZNF692, LIN54, TMEM229B, SAYSD1,
IDE, ADIPOR1, PIAS4, SLC35F5, FAM91A1, MAT2A, RPAP1, DRG1, NAT16, DDX3Y, MGAT1, UGT1A4, FOXJ1, ZNF732, HNRNPLL, CFAP61, YOD1, CDK2AP1, VWA3A, LIMS2, WHAMM, ORC3, ZNF30, CAMKK1, ZCCHC4,
LIPT2, DUSP6, ACTMAP, TCERG1, AOC2, KIAA1586, ROR1, STAP2, FANCM, HTATSF1, TMEM68, RUFY4, ATXN1, SPTLC1, AP1S1, WIPI1, SASS6, RBM15B, LDLR, MANBAL, MAP3K2, ZMYM1, ABHD14A, TRBV9, PPP1R15A,
MORN1, CLSPN, EMP3, CCSAP, NME9, SLC16A14, SNU13, BTN1A1, SLC5A5, CD164, HAUS3, FABP6, SYNCRIP, MYNN, BHLHE41, IQCF3, LRRC75A, FRK, ARMC12, HGFAC, SUPT20H, TSLIG1, CYP7A1, EIF1AX, ZNF573,
IL13RA1, CDIN1, CRCP, ONECUT2, MTHFS, SLC16A4, ATG14, SPATA21, HACE1, CGAS, HIVEP2, IQGAP1, RTN4RL2, PGAP6, FGF9, PRRC2B, REV1, DNAJC12, EIF2B5, SNAI2, ELP2, INTS10, TEX14, ULK3, GMFB,
ZDHHC23, PFKFB4, SESN3, GCNT1, RTN1, CTSB, MFSD1, UACA, DDX23, SLC30A10, C2CD4A, NOMO3, C10orf143, LRTM1, TM7SF3, MOSPD1, B3GNT7, MOB4, AKR1B10, ANAPC1, IFT70A, SPG21, OR2M5, ATG12, TRAJ54,
KLHL6, TAGLN, TRIM21, RARRES1, FAM187B, RSPH14, MAP3K1, MADD, PCDH12, PSMA1, ZNF350, EIF4G1, NXPH4, BRD9, ARHGAP31, RAB43, PTPRR, HAUS5, TMC5, AFF1, KNSTRN, CIP2A, NDUFS4, GPN3, KIAA1549L,
ZNF599, OPLAH, IMPACT, SIDT1, KLHL29, KCNH4, GPR135, NUDC, OR5K4, KDM4D, AOAH, GPAT3, RSRC1, TRAPPC12, C15orf40, CDH22, PYGO2, SLC25A32, FAM219A, IMMT, ATP6V1E1, ABCE1, SAMD3, UBE2F-SCLY, SIN3A,
MITD1, CELF5, ZRANB3, UPP1, PPFIBP1, NT5DC2, DDX17, USP22, CYB5R1, RBSN, CBX4, ZFP36L1, CSAD, MTMR14, ORAI1, COX10, SIGIRR, E2F2, WRAP53, IL1RAP, RAB22A, IGHA2, AGRP, NAA35, MED11,
ARRDC3, BIVM-ERCC5, RSPH6A, FNBP4, RPGR, TIAM1, ERH, PLAGL2, COL4A3, ADGRL1, DENND2B, PRMT2, FAM53B, GPA33, SRCIN1, CCR10, PER1, PPRC1, ZNF311, HSD17B10, RFXANK, GLIS3, ZNF394, ANAPC10, GNL3L,
SLC7A10, INMT, ANKRD2, PGAP1, SEL1L3, SRPX, CSNK1A1, GNAI1, STK35, RPSA, BRCA2, CERK, ARF4, PPIA, BORCS6, YTHDC1, VAMP7, C7orf25, SAP30L, TAFA4, HMGA2, FZD2, CCDC190, SHF, SSPN,
NRG4, RNF157, BANK1, NPNT, FAABTP, SUSD1, CHDH, SUCLG2, CNOT2, KHDC1, TLCD3A, SSH1, SPIRE1, MPZL2, TSPAN16, VENTX, PHGR1, AMIGO3, ZNF398, EMSY, PCSK5, SREBF1, SEPTIN3, GGT5, MARCHF9,
CCDC28B, RFWD3, ADORA2B, CLCC1, PDIA3, ZNF235, EFCAB14, HAX1, SPTLC2, ZNF467, STX12, NLRP4, SMAD5, RTL6, NR2F1, MEA1, METTL2A, PAK4, CPAMD8, TMEM131L, RPS3A, TOLLIP, CDA, ZNF222, LHFPL1,
RSU1, AGK, TMTC3, SNRNP40, FANCE, ASB3, C8orf74, SFMBT2, POC1B-GALNT4, KIF21A, RFX2, ATP7A, SLC2A13, WWTR1, GSPT2, ARFIP2, RGS9, NOTO, PIGX, MCRIP1, YPEL1, KRTAP7-1, CD320, KIF21B, KDM8,
KIF2A, PRPF4, CES1, CCNL1, SFT2D1, PET117, CIMIP5, IQANK1, ANKRD18A, MT-ND5, KCNB2, SVIP, KATNBL1, SGK1, TMPPE, TIMM10, CCDC12, RBFOX1, PRR18, UPF3B, CFAP65, CYLD, RMC1, ZNF563, FMO1,
PRTG, TNFSF4, XYLT2, TUBB6, RAX2, ZNF788P, GPX8, PSG4, KRT7, SMYD1, NBEA, MTRNR2L1, MAGEL2, GMPPB, SNX12, SYT7, MBNL2, CCDC77, GFUS, MOCS1, TTLL2, GPR37, DOCK8-AS1, INMT-MINDY4, ZPLD1,
SNX21, H2AC25, GTF2F2, KRTAP27-1, RPS28, SCG3, C1QTNF6, KIF20A, ERMAP, MED13, MS4A7, SNX30, IFT38, CHAF1A, TBC1D12, PENK, PRPF18, KY, NSDHL, DHX37, MAPK12, MLC1, TOR4A, SLC35D2, GFRA2,
AP2A1, EFEMP1, RASD2, ZHX2, SAAL1, TMEM101, ABCB9, PIK3R2, STXBP6, CXCL6, SACM1L, GPR132, GNAI2, SCML1, CD177, MAP3K3, PHKB, LIF, MT1F, ELF5, WNT2, LEFTY1, PRPS1, NUP205, PSKH1,
CENPO, ADCK1, SFT2D3, BPGM, KIAA0513, STIL, FAM178B, KLK10, UBALD2, AMT, PAFAH2, TNIP3, MTHFD2L, TFEC, NUDCD3, ING1, AKAP7, SELENOW, RAB30, ZMYM4, PIP5K1A, NXPE2, SCAP, ZC3H13, CXCR2,
VPS37D, CHMP4B, RPS16, ZNF281, CYP11A1, DLG5, TRAJ53, ARAF, ARRDC4, PECAM1, RCBTB2, KLB, SRARP, ARMCX2, WDR27, NLGN2, MATCAP1, COMMD10, TRAJ27, ILRUN, TRIP4, MYH15, RAP1B, ETV7, CD1B,
GRB2, SHPRH, OXSM, UQCC2, PFKFB3, NSMCE4A, TSNAX, HHEX, IGLV10-54, ZNF608, DDHD2, GPBP1, TP73, SOCS4, ZSCAN23, F2RL1, SLC12A7, KCTD4, POLR2C, SPRYD7, MROH6, HEATR3, LGMN, CHST14, NBPF3,
LAPTM4A, ADAMTS3, DDX52, MYO1B, SNAPC2, DDRGK1, CAP1, CORO7, CLEC12B, PITX2, FMC1, RIOK3, MDH1B, RHCE, DCP1A, CDH18, CLPSL2, MFRP, ANKRD36B, NFAT5, PURG, ASH2L, ZNF335, ARID5B, TELO2,
C1orf210, SLITRK6, COX8A, EXOSC5, HOXC5, PRR36, BUD23, TEF, MOCS2, TBC1D7, EIF2AK1, SMC4, ACOX3, MAP3K15, TRAIP, TEX9, MTUS1, AVPI1, GAPDH, DCTN6, NALCN, SV2B, TIMM17B, MAB21L4, KCNE1,
RBM6, LSM6, NELL2, RPS20, MARCHF4, LY6K, C1orf87, TSEN34, SLC29A3, CKMT2, TMEM63A, ATG9A, SMYD3, CNTNAP1, TEDDM1, ARMCX6, TMC1, NR1I3, DOCK8, BPI, RADIL, C17orf113, TSEN2, TECPR2, GCLC,
KLKB1, CAPN12, NDUFA5, B4GALT3, UGCG, B9D2, IL17RC, SLC6A9, DOK1, VSTM2A, AMMECR1L, GPR108, HNRNPD, KLHL30, NOX1, RABEP2, UBL4A, ISOC1, CHD3, ZNF582, SACS, PTPN22, VPS16, ARHGEF28, FAM187A,
RGS19, FAM133A, SMG7, CNTRL, SPAG9, WDR4, IGLV1-51, EPG5, ALG3, ABCD3, PCSK1, DRC9, EXOC3L4, STEAP3, GPR171, ELOVL5, ESPL1, BAHCC1, EDEM1, PLP2, DDHD1, RASL12, MSANTD2, ARL8A, FILIP1,
GRINA, TMEM164, MOB2, MTLN, SLC15A3, ZNF580, BDP1, CROCC2, PTPN4, ATP12A, GAPVD1, INSYN1, SERPIND1, LRRTM1, DHCR24, DPY30, LPGAT1, PLEK2, C1QBP, ZP4, ZNF367, LRP12, TRBJ2-6, CLPTM1L, FBXO9,
GLMN, RRP12, MDGA2, ESCO1, COL9A2, RAB6C, HPGD, RPS6KC1, DPEP2, GLUL, EXOSC3, ZC3H11D, VPS13D, ATOSB, FKBP8, DNPEP, RNASEH2A, SLC1A3, TRPV4, SERHL2, KCNMA1, ABHD8, PAIP2, LYLDT1, RHOC,
EYA3, TREML2, CCNE1, GPC5, TWNK, SH3RF1, PDE11A, SHROOM2, CDK10, ZNF709, LSM8, SLC8B1, SRC, ALDH1A3, GVQW3, SEL1L2, PIGN, SERPINE1, IGLV2-8, EHBP1L1, SUSD3, ITPRIP, MEIOB, NRSN2, PLAA,
PCYT2, CRABP1, DNAJC17, ORC5, USF2, APBA2, TMCC3, ANKRD28, WWC2, PRDX4, SYNM, CSMD3, UBE2S, ANKRD18B, ARRDC2, C6orf62, PABIR3, CACNG6, MALSU1, FERMT2, CHSY1, EZH1, BRIX1, PTCD2, GALNT2,
GARS1, MRPL28, VWF, FAM161A, ATG4A, DZIP1L, GID4, CLK3, METAP1, OSGEP, NRP2, MNX1, ARRB1, TRGJP, MTMR9, RRP8, FAM120AOS, AURKAIP1, NADK2, ADAMTS6, MASP2, KRTAP5-5, CHAC2, CEP162, MECP2,
MIPOL1, ISY1, HM13, ADGRD1, C19orf73, HDGF, EIF3G, MGP, HGH1, RNF220, NDUFA7, PIAS1, MPZL3, RFC3, LCK, USH1G, EN1, GLTPD2, GPR180, AKTIP, APOL2, CFAP184, DRC7, SPATA13, GRK3,
ERCC3, DNAL4, ASRGL1, THAP7, SLC39A14, ANP32E, DDX56, IFT43, RHEBL1, NDUFA2, AP4M1, HEMGN, VWA8, AOC1, BTF3, BNIP3L, PRR23C, METTL14, COL12A1, MTDH, LRP3, RAPGEF5, THUMPD1, CRHR1, SCD,
BSDC1, SYT3, MBD4, GAP43, OCLN, RAB1B, RNF224, ARMC1, FOXD1, THG1L, DAB2, ZBED11, C6orf141, TAFAZZIN, NCBP1, SAMTOR, EEF1A1, P2RY12, MAP3K6, TMEM256, CRIP1, TULP2, PPP1R35, ZHX1, CD6,
RLN1, MECOM, CASP7, FTSJ3, RAB32, BCAP31, ZNF407, DRC11, TRAJ41, SCG5, ZNF737, SCAND1, ZNF529, GDAP1, ANKRD20A8P, RETREG2, MTR, KRTAP2-3, PHKG1, GET4, TBATA, KDM1B, TNPO3, POMT1, GAPT,
DGKD, DDX51, BANF1, SPIDR, DLL4, NBN, ZNF365, TMEM62, PLPP4, MFNG, FGFR4, WASF1, HCAR1, CSGALNACT2, ZNF3, PIN1, CHURC1-FNTB, CACUL1, RNASEH2B, CEP170, GSG1L, AIFM1, UBXN4, CASP12, DGKE,
ARHGAP29, SHE, BLTP1, DCT, ALG12, PARG, KCND2, PPIH, TCL1A, MPZ, TSPAN9, PLA2G4B, SENP8, WWC3, CPSF3, CD93, CAV2, MIEF2, ZFP91, DIO3, TOP3A, ALS2, GPATCH2L, STXBP5, SIDT2,
DNAH12, RAB11B, MOCOS, APOC1, MUTYH, KMT2B, PKIB, LETM1, CENPQ, ZNF488, METRNL, ZCCHC7, NKIRAS1, TRPS1, COX7B, RNF182, ATG9B, FCHO2, ILK, LGALS3, SH2D2A, RBBP5, FUT9, ANKAR, ZNF619,
PPP1R14C, APLP1, HSPA13, ECD, TEX15, SH2D6, SLC22A8, C18orf32, MTSS1, IRF1, SLC16A11, CD44, EHD1, CNTROB, ALDOA, ESRRA, TRDJ1, OVOL1, G2E3, SLC52A2, INPP5B, CFAP298, GBGT1, CLINT1, MSL2,
THAP3, OR51E1, ITGBL1, IL5RA, ADH7, UBE2I, NTN1, PEX11G, CD84, TMTC1, USP43, PCMTD1, SEPSECS, GFOD2, PACS2, CNTFR, CPSF4, CD47, RSPO1, TIE1, HES6, SLC35F3, C2CD4C, PNISR, RAB34,
XKR7, SPATC1L, FAM216B, ACACB, PAPLN, CSH2, PRR34, DORIP1, ARIH2, AARS1, TM4SF1, LYPD1, PLCL1, TMEM117, SDHC, EIF4B, CFAP77, LNP1, STK10, DCBLD2, RCBTB1, FGF11, SELENOV, LHX8, RRP7A,
MYL12B, COPS7B, CYB5R5, C3orf49, FOSB, SLFN12, PHF3, ZNF226, SSBP4, C3orf18, CYP26A1, ANAPC2, LRP4, GPR149, ZC3H12A, ADH1B, PROSER1, SALL4, HOXD10, TTK, FLVCR1, SLC25A40, DTX3L, FZD3, RCN3,
IVL, NEK1, HDDC3, SNX22, EIF5A, P2RX4, CRTC3, DNAJC28, SLC35A3, GLUD2, PDK1, NTAQ1, PORCN, PLGRKT, MAP4K5, NR1H2, PLPP6, GDF1, EPM2A, PIERCE2, RRP1B, FNIP2, ENPP6, TSLIG3A, B4GALT6,
SLC25A42, ZNF623, PRSS22, CPT1B, MAP2K1, GLUD1, CAPRIN1, BRPF3, KCNJ3, HPCAL1, STRIP2, NEDD8, PRMT5, MYOZ3, CITED2, AMIGO1, HOGA1, PAF1, TBCD, ASPDH, TMEM98, COP1, RAB19, MMP7, PCYOX1L,
KCTD13, DGKZ, CDKN2AIP, DENND4A, PDS5A, CITED1, LFNG, TMEM44, TEX261, LYPD6, MYO1F, BUB1, SYBU, RAB15, SPC25, COQ9, TTC5, R3HCC1, CAPN5, GPHRA, FAM111B, SUGP1, DCLRE1B, CCDC126, FCGR2A,
TNFRSF19, THSD4, MUC1, EPN1, ARIH2OS, MC1R, PPP1R14A, AP4S1, MTPAP, ARHGEF37, C1orf50, ZNF568, GJA3, DYNLT3, SLC40A1, TRMT61B, RELL1, SYT13, CCNF, GPN1, WDR24, DNASE1, ZNF652, H1-5, NUP43,
ASIC1, MRPS11, CAMK2N1, TRAV8-6, QTGAL, RAD50, CTTNBP2NL, INPP5F, ST3GAL1, PNMT, CHERP, RAB4B, TIMM50, MOB1B, YBX1, CDH24, C1orf74, SFN, CPTP, RALBP1, SNX33, RNF167, KCTD17, OSBPL5, TANC2,
ABR, TTN, SLC39A11, ZIK1, UQCR11, USP36, PSMB2, BUB1B, SOCS3, PIR, SIM2, SIRAL1, FKBP2, VILL, TSPAN12, ITGAM, CCDC85C, COX18, CFL2, MSR1, E4F1, MBD3L1, EPHA4, ZNF641, KCTD3,
SENP2, LARS1, YPEL5, AMHR2, KHDRBS1, BRD8, CDH16, CENPS-CORT, RSL24D1, WRAP73, CD40, H2BC12, ENAH, ZNF91, PSME1, EPOR, XRN1, HRCT1, SMG6, BCL6, FZD1, ST8SIA4, SUOX, ANKRD11, GAB3,
PRP4K, MAMDC4, PCSK7, PA2G4, CST7, GTF2A1, ZGPAT, RHPN1, IRX3, ZNF302, NAA10, IDS, AZI2, AKR1D1, LUM, SLC2A6, CATSPERT, TENT5C, ASPM, FNIP1, CD86, MRS2, ZNF738, PCDHGB6, ZNF674,
SNX27, LCA5L, LZIC, ACADM, POP1, RASGEF1A, RECK, C5orf24, ADAMTS10, RASA4, SYTL3, ZNF502, FKBP1A, ACSL6, CD4, SPATA12, SLC31A2, PRKRA, DAAM2, AVEN, DKC1, CCDC32, EEF1AKMT4, CASZ1, BBS7,
POLB, HNRNPM, STX11, HEXD, AZIN2, RNF122, PARD6A, PCDH15, IL1RAPL2, NFU1, SVEP1, TNIP1, CCDC137, ALG1L2, SCN3A, NOL9, WDR7, RIDA, NUCB2, ZNF43, DEUP1, SH2B2, IL12RB1, EML2, NOP14,
GRM4, ATL2, KHDRBS3, ZNF446, BIVM, MGLL, RPIA, RAPGEFL1, MED18, ATP4A, FKBP5, DIAPH2, EPB41L4A, WDR26, SELL, SLC16A5, CD59, TMEM253, WNT16, DENND1A, ELL3, RPAP3, MED9, TCF19, CHST13,
VMAC, FAM149A, FRG1, ZNF564, PRCC, ZMIZ1, PHF24, ATP5F1A, SERPINB9, IGF2BP1, CDYL2, ZNF518B, CMAS, CDH20, QSOX1, EIF4E, ZSCAN9, RPUSD3, WDR53, ZMYM6, VPS13B, MPDZ, EFEMP2, GRN, BCL2A1,
DPF1, SCARF1, TDP2, JAZF1, UQCR10, CRYL1, SPACA5, PARP10, MED7, PGRMC2, IFT70B, EIF3J, PMEPA1, PSKH2, SGCE, TRAPPC5, PPFIA4, STXBP3, TAF6L, MARVELD2, EDN1, RSRC2, CHLSN, RGS17, PARP2,
EXT2, EDDM13, DNAH3, ETV4, CEL, ANKRD6, WDR6, CHRNB3, SNX5, ITGB5, KRT80, TMEM215, SAP18, CLCN4, SUSD6, MC4R, ACSS1, STT3A, DHX8, NBPF19, TRPV1, STAT6, HDAC3, RTL8B, CLCF1,
SPINT2, NUP85, KLHL24, SPPL3, SLCO2B1, SETD2, PSMB6, DLX6, PHC2, RDH11, MEI1, CCDC120, FSCN3, MXD4, SLC1A5, BCCIP, RAI14, METTL5, HSPA5, OLFM3, SLAIN2, SLC41A3, SPSB1, ZFAND4, EPHA10,
ST6GALNAC2, VMA21, CREB3, CBLN1, RALGAPA2, MCAT, TMPRSS9, RFC4, HERC4, SVOPL, GRM8, S100A6, SWSAP1, CARD11, YIPF2, DDX19B, RUFY3, E2F8, TRHDE, ENO2, BASP1, DENND1C, PLA2G3, MPRIP, BCAS1,
UBE2M, RUVBL1, TP53, TIMM9, HPS1, PHOSPHO1, TMEM74, ZNF66, PLCB1, APEH, TMC7, GATD3, STS, NPHP3, GALR2, PFDN5, COLGALT1, TGFBR3, SETD4, NOTUM, IER2, FNBP1L, TSLIG3B, CEACAM19, UMODL1,
DPH5, EIF2B3, POU2F1, AP4E1, ATG5, MRPL36, GPR78, MAP3K12, TPRG1, IRF6, TCEAL1, ITGB1BP1, MIER2, EPHB6, EDIL3, ZNF592, CR1L, SLC26A8, DIPK1A, ZBED1, FAM3D, ZFP3, LMO3, PEX1, CRIM1,
CNTF, NLRX1, RPL4, COQ3, SYNGR3, TMEM235, NPTN, MIMS1, PSMA6, FLT4, DNAJB4, LMF2, TMEM106C, FAM174A, ATP10A, KRT16, NXN, KANSL2, CHMP4C, LMAN2, TCEANC, CAMSAP3, PHYHIP, UBASH3B, ZBTB32,
TTLL10, PPP1R26, MFSD2B, SRSF8, ZSCAN31, RAB35, BMP1, N4BP2, G6PC2, NDUFA3, PIH1D2, FLT1, ETV6, LIME1, SCAMP1, AKNAD1, CCT3, IREB2, P4HA1, TSN, KRTCAP2, CFP, ADAMTSL2, STK24, PLPPR1,
RNF212B, MT1X, RBMS2, C22orf39, DTHD1, CATSPERG, REEP3, CARD6, CALB2, TMEM69, NECTIN2, RFC1, SLC37A2, ZNF791, IER3, PCDHB3, UBE2D2, PSD2, ZFP57, TBC1D32, QRFP, NCAPH2, POLD4, RUMY2, MB,
ULBP3, MTHFSD, SHFL, C16orf54, RBM11, CENPL, HSBP1, NUP37, CSF2RA, SIGLEC10, MRPL43, FUT5, GOSR1, TRMT61A, EIF2B2, HFM1, PNPO, SYF2, TMSB15B, ZACN, ACTA2, A2M, RNF7, SCGB2B2, TFE3,
ANKRD7, HS3ST3B1, TPCN2, GPR137C, UBE2G1, PGBD2, SPCS3, KLC4, ZNG1B, CDC50A, PDILT, ADGRB2, CHCHD2, EIF4A2, CCDC149, ICOS, MALL, HIC1, GMPPA, SEMA3D, VAT1, MESD, EGR1, UBE3D, CYCS,
SOD3, ACER2, TRAV13-2, HLA-DRB1, ZDHHC11, YAE1, ALDH18A1, TMEM273, BBS12, RABGGTA, TTBK1, CTDP1, ST8SIA2, AGPAT4, CREBBP, PSMA7, RREB1, THBD, CRYM, MN1, KRTAP10-2, NSMCE2, MOV10, RCOR2, PKIG,
MROH8, IFT88, ZDHHC19, SMOC2, CBFA2T3, TBX18, SNAP91, DSEL, CARINH, TMEM35B, NET1, NRBP1, ZBTB18, MXRA7, OPRD1, KCNJ8, TMEM229A, GPRIN1, RAB11FIP5, ANKRD22, IKBKB, RPS15, RPP30, TDH, CAMK2N2,
USP30, SLF1, PLIN5, ZDHHC16, G6PD, CFAP221, NIPSNAP3B, GAS2, TWIST1, USP34, NUDT7, ZNF468, RSPH3, CMTM6, BST1, IFNLR1, CHKA, DRC5, OBI1, GBP5, WFIKKN2, RUFY1, WFDC5, ETV3, COL16A1,
GLIS1, AHSA1, DYNC1I1, TRIM13, UPK1A, MISFA, KYAT3, RPL23, AKAP5, DEK, TNNT1, PEX14, ATP6V0D1, CIRSR, FBXO6, CFAP263, DRG2, EDC4, DDX20, FAM111A, CAPN3, JAM3, RALGPS1, HIBADH, ZNF846,
ICE1, SPTBN5, NQO2, PDCL, ZSWIM8, HDX, IPMK, NUDT1, DISC1, HOOK1, ZNF622, RUNX3, ERI1, M6PR, RFT1, SLC48A1, TENT5A, DNLZ, JMJD4, FHL2, THADA, CD247, ZMPSTE24, ADAM8, LEFTY2,
OR7C1, ZNF275, CNTLN, FKSG62, NLGN4X, SNTG2, NRF1, TBCA, YEATS4, ATPAF1, ARCN1, HMGN1, MSH3, ZNF764, IGLV7-46, HSPG2, NUFIP2, KCNG3, TSC22D3, BLZF1, NECAP1, ALDH1B1, XPC, P4HA2, TMLHE,
ATP6V1E2, HHIP, ME1, KCNK13, NANP, RPL41, SH2D3A, CD34, GRIN3B, CDC16, SIK2, C2orf76, ITSN2, RPL6, THRAP3, SLC6A12, SMAD9, BCL2L10, SMC1B, ADIPOQ, BPNT1, SMAD2, SDHAF3, CACNG2, OLFM2,
B2M, DSN1, IFIT2, TRBV11-3, ARL16, PPP1R37, GCSH, SEPHS1, GRIK5, IGSF21, FYCO1, TFAP2C, CFAP36, DENND2A, ATRN, FAM131A, SGTB, BBS5, MEX3C, QRICH2, JAGN1, UBE2B, BUD31, ATP5F1C, CEBPG,
DCN, HAVCR2, PCBP3, REL, ZNF74, CACNG1, TRPC4, XPA, CBLB, HABP4, C11orf68, STAB1, GTF2H3, DZANK1, DDA1, TNNT3, MTF2, SNPH, RGS3, OSTM1, ZNF71, SLC30A6, ITFG2, GRK4, MOGAT3,
ETNK2, ZNF366, ATXN7L3, HERC6, LRRC70, WNT4, GNG3, HS3ST5, RNF123, PAIP2B, SCLT1, SKAP2, RPF2, GRK2, POLR2J, UBE3A, HAO2, CRB3, MUCL1, NPSR1, CHRM1, USF3, PAIP1, PYY, SPDYA,
SHISAL1, ANO1, CILP2, MYBL1, MTNAP1, SGMS1, HOXD12, TENM4, ACAD11, AQP5, TFPI2, ISG15, EVA1C, ARK2N, DHX58, HTRA2, TXNDC11, GPR15, CCDC7, DTYMK, LDHD, MBTPS2, CD27, MT-CYB, RIMS2,
IL15, DCP1B, GRIA3, SMARCAD1, VOPP1, SPATA1, POLR1E, LIG1, ANKRD50, PPM1K, CARMIL3, NYX, CHST10, APTX, HAVCR1, ELL2, APOC2, NIBAN2, GTSF1L, FSTL1, CEP57, RNF19B, NDUFB3, FADS3, IL40,
CHRNA3, BHMT, EMX2, SLC6A4, NT5C1B-RDH14, MCM3AP, CHSY3, ACADS, PLA2G4A, DCLRE1C, COL10A1, PCDHB7, DTX2, EHBP1, HUS1B, ADAT2, ST3GAL5, SUFU, KIAA1191, CLDN15, COPA, RNF11, TRAPPC9, PKD2, LGALS1,
HTT, CD38, HMOX1, TXNDC15, RPE, GASK1B, RPS6KA1, ETAA1, FREM2, PLCXD3, CACNG5, CHST1, SPAG8, CREG1, CXorf38, BOLL, CXXC5, ADHFE1, ATP6V0E1, VKORC1, CYB5D1, IGLV3-19, U2AF1, RNH1, TYSND1,
EVPLL, GRPEL2, TRIM23, PPP2R3A, MORF4L2, PARD3B, HPS5, PECR, DNPH1, IFT25, JCAD, VPS26A, CERCAM, MEPE, ARHGAP42, STAG1, FUT6, ERLIN1, RHOG, TCF12, OR5H6, NOC4L, MCTP1, TRIM39, IL1R2,
DHPS, PRDM5, BHLHE23, GPC6, ARID3A, NDUFB6, CLIC1, SGF29, HOXA3, PARP8, EEF1AKMT2, RIOX1, UTP3, SPOUT1, GNE, RHOT1, PDIA5, JAK1, PLK3, DNAJC21, TBC1D9, ARFRP1, TRIM68, WIPI2, MBTPS1,
TRAPPC4, BSND, NUMBL, SDSL, PFKL, RER1, RUBCN, SPG11, ZNF514, AIG1, TDRD12, KLF15, MZT2B, GALC, FNDC7, CLUL1, PGP, RRM2, GABRB2, ATAD3B, STK3, USP19, LIN7A, EEA1, PDE4C,
CMTR2, APC, BMI1, SSC5D, UQCC1, MKRN3, TXLNG, PTPRN, IRAK1BP1, CNR1, F11R, DNAJC5G, CHURC1, LRATD1, FAM3C, PCNT, SLC26A7, TRPC6, ZAP70, SLC16A10, TMEM67, DHTKD1, ADGRG7, TSEN54, GTF2I,
RIOK1, IRS2, CCBE1, SEZ6, ARHGAP11B, STIMATE-MUSTN1, GFRA3, SNRK, PARVA, SNTG1, WFIKKN1, RACK1, IFNAR1, LLGL1, DNM3, KLF4, PRRG1, AIPL1, DELEC1, RAB11FIP2, DLL1, CLVS1, STRIP1, TOR2A, GABARAP,
LTBR, LHX3, EIF4E2, IGFBPL1, GALK1, CNOT3, UROD, PPIB, BCL10, ZNF93, ANKRD46, NUP153, BCAR1, LCN2, SIRT5, LCORL, FOS, CFL1, CD164L2, RPL8, PON3, NEK2, HCK, ZNF142, ELP1,
P2RY8, LBHD1, ABHD16B, CLMB, LGI4, ZNF789, GPR137, UGT1A1, STARD5, PSEN2, PYM1, BAP18, HSPA1A, RFTN1, KLHL31, C19orf33, SCNN1G, PGF, POU6F2, CCDC92, SSH2, IFIH1, HDAC1, NACC1, NPRL3,
UPRT, DRAM2, MARK4, C2orf69, SP8, TRBV5-1, ANGPTL6, SGSM3, INHA, SYNGR1, DHX30, CDC123, CAPN8, CDH13, SPATA24, FFAR4, MTFP1, DNAJC5B, ZNF473, ABCD2, BEAN1, PITX3, MYO6, MLST8, CASP8,
CYP27B1, COL1A2, SIRT3, RPP21, ZNF445, TXK, MAP7D2, LRCH3, MRPS34, INHBB, SRP72, JUNB, PHAX, ZNF574, DNAJC11, TSPYL4, RBPJL, KREMEN1, ZDHHC20, NEIL1, DOCK2, CPSF4L, MED17, TNPO2, ZNF740,
TIPE1, ADARB1, OR8U1, WDPCP, NME5, SRGAP2, SATL1, CTSV, TAF3, PSPC1, PHF12, RAP1A, PDCD6, ART4, DSCAM, SLC27A3, ARRB2, WDR13, TMCO4, ARL3, GPR141, ARHGEF16, KRT19, ASPHD2, SRRM3,
SCGN, H1-6, ANK2, USF1, GCAT, TPD52L1, MDP1, SLC35A1, MRTFA, AZU1, RIC8B, TUBA1C, MORF4L1, DYNLT1, UTP14C, SFSWAP, STAU2, MRPL16, LEUTX, ASB2, VTI1B, TROAP, LOC112694756, CNPPD1, VWCE,
BARX2, PDRG1, TTC32, SHISA5
